# osteomalacia

Organism: Danio rerio
Source: Alliance of Genome Resources disease annotations
Evidence codes: IEA electronic annotation

A bone remodeling disease that has material basis in a vitamin D deficiency which results in softening located in bone.

Associated genes (3):
- alp3 (alkaline phosphatase 3): implicated via orthology, IEA based on PHO8 (Sce)
- alpi.1 (alkaline phosphatase, intestinal, tandem duplicate 1): implicated via orthology, IEA based on PHO8 (Sce)
- alpi.2 (alkaline phosphatase, intestinal, tandem duplicate 2): implicated via orthology, IEA based on PHO8 (Sce)

Identifier: DOID:10573
Synonyms: adult rickets
Parent terms: is a bone remodeling disease; is a rickets
